# trans-translation

Organism: Pseudomonas aeruginosa PAO1
Source: Gene Ontology annotations
Aspect: biological process
Evidence codes: IEA electronic annotation

A translational elongation process in which transfer of a translating ribosome from one mRNA to another RNA template takes place. Trans-translation occurs during tmRNA release of stalled ribosomes.

Genes annotated directly (1):
- smpB (SsrA-binding protein): involved in, IEA

Identifier: GO:0070929
Parent terms: is a translational elongation
